Organism: Homo sapiens
Source: DisGeNET, all sources
Class: Disease or Syndrome

Score 0.3 or more (3):
FLNA NEDD4L ERMARD

Score below 0.1, mostly text-mined (3):
ARFGEF2, CD6, SOX3

Disease: Bilateral Periventricular Nodular Heterotopia
UMLS: C4551969
